Organism: Homo sapiens
Source: GenCC gene-disease validity submissions

Genes (1):
- MTFMT (mitochondrial methionyl-tRNA formyltransferase): moderate (autosomal recessive, Ambry Genetics); strong (autosomal recessive, Labcorp Genetics (formerly Invitae)) PMID:21907147 PMID:24461907; definitive (autosomal recessive, G2P) PMID:21907147 PMID:23499752; strong (autosomal recessive, PanelApp Australia) PMID:21907147 PMID:22499348; 1 more

Disease: combined oxidative phosphorylation defect type 15
Identifier: MONDO:0013987
